Disease: Primary microcephaly-mild intellectual disability-young-onset diabetes syndrome
Species: Homo sapiens
Database: Orphanet rare diseases and associated genes
Description: A rare, genetic, syndromic intellectual disability disorder characterized by congenital, persistent microcephaly, low birth weight, short stature, childhood-onset seizures, global development delay, mild intellectual disability, and adolescent or young adult-onset diabetes mellitus. Gait ataxia, skeletal abnormalities, dorsocervical fat pad, and infantile cirrhosis may also be associated. Brain morphology is typically normal, although delayed myelination and hypoplastic brainstem have been reported.
Identifier: ORPHA:391408
Parent terms: is a Syndrome with microcephaly as a major feature; is a Multiple congenital anomalies/dysmorphic syndrome-intellectual disability; is a Genetic multiple congenital anomalies/dysmorphic syndrome-intellectual disability; is a Rare genetic diabetes mellitus; is a Rare diabetes mellitus type 2

Associated genes (2):
- PPP1R15B (protein phosphatase 1 regulatory subunit 15B): disease-causing germline mutation(s) (loss of function), PMID:26159176 PMID:26307080
- TRMT10A (tRNA methyltransferase 10A): disease-causing germline mutation(s), PMID:24204302
